cytoplasmic side of transport vesicle membrane
Saccharomyces cerevisiae S288C, Gene Ontology annotations

The leaflet of the transport vesicle membrane that faces the cytoplasm, including any protein embedded in, attached to, or peripherally associated with it.

Identifier: GO:0098539
Synonyms: external side of transport vesicle membrane
Parent terms: is a cytoplasmic side of membrane; part of transport vesicle membrane
Aspect: cellular component
Evidence codes: IDA direct assay

Genes annotated directly (1):
- ATG9 (autophagy protein ATG9): is active in, IDA PMID:42477132
